Curated Gene Ontology annotations of one organism
Evidence codes: ISS sequence or structural similarity

3'-5' DNA helicase activity (molecular function, GO:0043138)
- P0DOI7 (Large T antigen): enables, ISS

ATP hydrolysis activity (molecular function, GO:0016887)
- P0DOI7: enables, ISS

host cell endoplasmic reticulum (cellular component, GO:0044165)
- P0DOJ3 (Minor capsid protein VP2): located in, ISS

host cell endoplasmic reticulum membrane (cellular component, GO:0044167)
- P0DOJ3: located in, ISS

host cell nucleus (cellular component, GO:0042025)
- P0DOI7: located in, ISS
- P0DOI4 (Major capsid protein VP1): located in, ISS
- P0DOJ3: located in, ISS
- P0DOJ0 (Small t antigen): located in, ISS

Organism: KI polyomavirus Stockholm 380
